# FlhDC-2 iModulon

Organism: Escherichia coli K-12 MG1655
Source: iModulonDB, dataset precise815
Method: independent component analysis of an RNA expression compendium
Expression variance explained: 3.72%

Member genes:
- csgC (b1043): inhibitor of CsgA amyloid formation [Cell wall/membrane/envelope biogenesis]
- ymdA (b1044): uncharacterized protein YmdA
- flgN (b1070): flagellar biosynthesis protein FlgN [Cell motility]
- flgM (b1071): anti-sigma factor for FliA (sigma(28)) [Cell motility]
- flgA (b1072): flagellar basal body P-ring formation protein FlgA [Cell motility]
- flgB (b1073): flagellar basal-body rod protein FlgB [Cell motility]
- flgC (b1074): flagellar basal-body rod protein FlgC [Cell motility]
- flgD (b1075): flagellar biosynthesis, initiation of hook assembly [Cell motility]
- flgE (b1076): flagellar hook protein FlgE [Cell motility]
- flgF (b1077): flagellar basal-body rod protein FlgF [Cell motility]
- flgG (b1078): flagellar basal-body rod protein FlgG [Cell motility]
- flgH (b1079): flagellar L-ring protein [Cell motility]
- flgI (b1080): flagellar P-ring protein [Cell motility]
- flgJ (b1081): putative peptidoglycan hydrolase FlgJ [Cell wall/membrane/envelope biogenesis]
- flgK (b1082): flagellar hook-filament junction protein 1 [Cell motility]
- flgL (b1083): flagellar hook-filament junction protein 2 [Cell motility]
- flhE (b1878): flagellar protein [Cell motility]
- flhA (b1879): flagellar biosynthesis protein FlhA [Cell motility]
- flhB (b1880): flagellar biosynthesis protein FlhB [Cell motility]
- yecR (b1904): lipoprotein YecR [Function unknown]
- fliZ (b1921): DNA-binding transcriptional regulator FliZ [Transcription]
- fliA (b1922): RNA polymerase, sigma 28 (sigma F) factor [Transcription]
- fliD (b1924): flagellar filament capping protein [Cell motility]
- fliS (b1925): flagellar biosynthesis protein FliS [Cell motility]
- fliT (b1926): flagellar biosynthesis protein FliT [Transcription]
- yedN (b4495): putative type III secreted effector, N-terminal fragment [Function unknown]
- fliE (b1937): flagellar basal-body protein FliE [Cell motility]
- fliF (b1938): flagellar basal-body MS-ring and collar protein [Cell motility]
- fliG (b1939): flagellar motor switch protein FliG [Cell motility]
- fliH (b1940): flagellar biosynthesis protein FliH [Cell motility]
- fliI (b1941): flagellum-specific ATP synthase FliI [Cell motility]
- fliJ (b1942): flagellar biosynthesis protein FliJ [Cell motility]
- fliK (b1943): flagellar hook-length control protein [Cell motility]
- fliL (b1944): flagellar protein FliL [Cell motility]
- fliM (b1945): flagellar motor switch protein FliM [Cell motility]
- fliN (b1946): flagellar motor switch protein FliN [Cell motility]
- fliO (b1947): flagellar biosynthesis protein FliO [Cell motility]
- fliP (b1948): flagellar biosynthesis protein FliP [Cell motility]
- fliQ (b1949): flagellar biosynthesis protein FliQ [Cell motility]
- fliR (b1950): flagellar biosynthesis protein FliR [Cell motility]
- rcsA (b1951): DNA-binding transcriptional activator RcsA [Transcription]

Regulator: FlhDC
Category: Motility
Overlap with the known regulon: precision 83%, recall 87%
